Organism: Schizosaccharomyces pombe
Source: Gene Ontology annotations
Aspect: molecular function
Evidence codes: EXP inferred from experiment; IBA biological aspect of ancestor; IDA direct assay; IEA electronic annotation; IPI physical interaction; ISM sequence model; ISO sequence orthology; NAS non-traceable author statement

Genes annotated directly (10):
- pof1 (F-box/WD repeat-containing protein Pof1): enables, IPI with skp1 PMID:15147268; IPI with zip1 PMID:15660136; IEA
- any2 (arrestin-related substrate adaptor Any2): enables, ISO (part of clathrin-dependent endocytosis)
- fbh1 (DNA helicase I, ubiquitin ligase F-box adaptor Fbh1): enables, IPI with rad57 (has input rad51) PMID:25165823
- any1 (arrestin-related substrate adaptor Any1): enables, EXP (has input cat1; part of clathrin-dependent endocytosis) PMID:24876389
- aly3 (arrestin-related substrate adaptor Aly3): enables, EXP (has input ght5; part of clathrin-dependent endocytosis) PMID:34028542
- pof3 (F-box protein Pof3): enables, IPI with ams2 (has input ams2; part of ubiquitin-dependent protein catabolic process) PMID:20230746
- pop2 (F-box/WD repeat protein Pop2): enables, IDA (has input cdc18; part of ubiquitin-dependent protein catabolic process) PMID:10209119; IDA (has input pop1; part of ubiquitin-dependent protein catabolic process) PMID:10209119; IPI with cig2 (has input cig2) PMID:14970237; IEA
- pof15 (F-box protein): enables, NAS
- rcr1 (protein Rcr1): enables, ISO (occurs in plasma membrane)
- pop1 (cullin 1 adaptor protein Pop1): enables, IPI with cig2 PMID:14970237; IEA

Genes annotated directly: enables, ISM (8):
- btb1 (BTB/POZ family ubiquitin-type ligase substrate adaptor Btb1)
- btb2 (BTB/POZ family ubiquitin-type ligase substrate adaptor Btb2)
- pof10 (F-box/WD repeat protein Pof10)
- pof11 (F-box/WD repeat protein Pof11)
- pof12 (F-box protein Pof12)
- pof13 (F-box protein Pof13)
- pof6 (exocyst complex subunit Exo5-like, F-box protein Pof6)
- pof9 (F-box protein Pof9)

Genes annotated directly: enables, ISO (5):
- aly2 (arrestin Aly1-like protein)
- rod1 (arrestin/PY protein 1)
- SPOM_SPBC557.05 (arrestin, meiosis specific)
- aly1 (arrestin-related trafficking adapter)
- mug170 (arrestin family membrane adaptor Mug170)

Genes annotated directly: enables, IBA (6):
ckn1 pof2 ear1 rhp7 pof5 pof7

GO term: ubiquitin-like ligase-substrate adaptor activity
The binding activity of a molecule that brings together a ubiquitin-like ligase (including ubiquitin ligase and UFM1 ligase) and its substrate. Usually mediated by F-box BTB/POZ domain proteins.
Identifier: GO:1990756
Synonyms: protein binding, bridging involved in substrate recognition for ubiquitination; ubiquitin ligase substrate adaptor
Parent terms: is a enzyme-substrate adaptor activity
